Regulator: MAPK9 (mitogen-activated protein kinase 9)
Species: Homo sapiens
Database: RegNetwork

Targets (1):
CXCL8
